microRNA set: CLVS2
Species: Homo sapiens
Database: miEAA, miRTarBase mature

microRNAs (23):
- hsa-miR-1257
- hsa-miR-1277-5p
- hsa-miR-1468-3p
- hsa-miR-190a-3p
- hsa-miR-19a-3p
- hsa-miR-19b-3p
- hsa-miR-3921
- hsa-miR-4653-5p
- hsa-miR-4682
- hsa-miR-5003-3p
- hsa-miR-5011-5p
- hsa-miR-511-3p
- hsa-miR-548aj-5p
- hsa-miR-548aw
- hsa-miR-548f-5p
- hsa-miR-548g-5p
- hsa-miR-548x-5p
- hsa-miR-552-5p
- hsa-miR-568
- hsa-miR-6780a-3p
- hsa-miR-6807-5p
- hsa-miR-6818-5p
- hsa-miR-8055
